EPHB4 (EPH receptor B4)
Homo sapiens, KEA3, BioGRID 2021 library

Content: binding partners from BioGRID

Interacting proteins (36):
ADPGK, APEX1, APP, EFNB2, ELAVL1, EPHB6, FBXO7, GABRE, H1-2, HLA-DRA, HLA-E, IL17RC, INPP1, KLRG2, LCK, LMBR1L, LRRIQ1, MANSC1, MME, MRAP2, NRROS, NTRK1, P2RX2, PARD6A, PCDHA12,
PCDHAC2, PCDHGA5, PRKCZ, PTPRJ, SCGB2A2, ST8SIA4, TANK, TCTN2, TMEM17, TMPRSS3, ZSCAN5A
